Organism: Homo sapiens
Source: Enrichr library Reactome 2022
Set type: genes taking part in a curated pathway
Resource: https://reactome.org/download-data

Genes (654):
ZWINT, CCNB1, DSCC1, PIF1, DCTN2, MDM2, SUN1, PSMC6, LPIN3, H2AZ1, WRN, TP53BP1, ANAPC10, SYCE1, NUP210, MDM4, NUP214, H2AC4, TERF1, LCMT1, MAPK1, MSH4, ACD, EML4, SYCE2,
MCM8, IST1, NUP153, PPP2R2D, SYCP2, RAD51C, RFC4, ABL1, CENPN, H2BC17, NSD2, SERPINA2, ANAPC5, HAUS7, NCAPH, KNL1, HSPA2, CENPW, PSMA8, CDKN1C, H3C7, ORC6, SYNE1, RBBP4, MRE11,
BIRC5, BUB1B, BUB3, TPX2, PSMD9, EP300, CDK6, TOPBP1, H3C13, TUBB8B, PSMC3IP, WRAP53, TUBB2B, CTC1, SKP2, LYN, H2BC15, GOLGA2, RCC1, SMC4, NUP35, CEP43, PSMA1, RAB1A, SEM1,
RAD50, SYNE2, KIF2A, MIS18A, MASTL, RUVBL1, SYCP1, CCND1, PAFAH1B1, AAAS, TERF2IP, PSMD4, TUBG1, PPP2R5A, CKS1B, XPO1, CEP78, KANSL1, CDK1, CDC7, CENPK, MAPRE1, SIRT2, CDC25C, PPP1R12B,
ESPL1, CDKN2C, PHLDA1, UBE2S, CDK11B, TUBB4B, CEP41, UBE2N, NUP62, MAPK3, TERT, BABAM1, CCNE1, PDS5A, SDCCAG8, TEX12, MCM3, FOXM1, DYNC1LI2, TUBB2A, FBXL18, NCAPG2, CENPX, KIF2B, TUBGCP3,
PSMD2, RNF103-CHMP3, NCAPG, PSMB8, H2AC19, PSMB6, TUBA8, BRCA1, CCNB2, POLR2L, SPC25, RAD21, CHEK1, PPP2R5E, MYBL2, ANAPC16, OIP5, UBE2I, PSME3, PPP1R12A, E2F5, H2AJ, FZR1, H2BC5, CKAP5,
PPME1, SPDL1, BUB1, DIDO1, CEP135, DYRK1A, TFDP1, CDC25A, CLASP1, H2BC12, INCENP, CETN2, TUBGCP6, H2BC12L, BARD1, CENPT, PPP2CA, SUMO1, POLD2, MIS12, BORA, RBX1, POLR2G, DCTN3, TUBA1B,
HSP90AB1, NUP93, CEP57, LPIN1, LMNB1, NHP2, RNASE7, H2AC20, ANKLE2, UBE2C, ANAPC2, PSMC3, POLR2B, TYMS, POLR2A, SHQ1, PPP6R3, PSME2, SYCE3, LIN37, MAX, DHFR, MDC1, PSMB10, POLE4,
NUDC, RPA3, POLR2J, CC2D1B, OFD1, HJURP, AURKA, HDAC1, ACTR1A, WEE1, CDK2, PKMYT1, RNF168, SSNA1, MZT1, GSK3B, NUP43, H2BC26, HAUS8, NEK2, DBF4, CENPO, PDS5B, CABLES1, E2F3,
PSMB11, YWHAG, SKA1, HAUS4, PSMA6, CCND2, CDC16, DKC1, HERC2, KNTC1, CDKN2B, CENPE, RAB33B, CLASP2, NOP10, POT1, RFC5, PSMD6, ANKRD28, CCNE2, GORASP2, SMC1A, TUBB3, DYNC1I1, CCNA1,
RPA4, MCPH1, KPNB1, ALMS1, GINS2, CDK4, CDC6, MAD2L1, PHF8, PSMD3, NUP42, POLR2C, PSMD11, NCAPD3, PSMB2, CCNA2, BRCC3, CDC23, TERF2, REC8, OPTN, ATRIP, TUBA3D, EXO1, CDT1,
POLE3, GAR1, NME7, PSME4, PSMA4, DCTN1, PSMC2, CDKN2A, RPS27A, ABRAXAS1, SLC25A2, AKAP9, ZW10, H3-3B, ARTN, CEP70, E2F2, CDKN1B, POLE, NUP155, PSMD13, SPC24, BRCA2, SMARCA5, PPP1CB,
E2F6, POLR2I, EMD, NCAPH2, CEP131, MCM4, LEMD2, CPAP, ORC4, LIN9, RAD9B, MCM5, ZWILCH, TAOK1, CSNK2B, CHMP4B, PSMA3, CDC25B, TOP3A, UBC, TNPO1, POLE2, TUBA3C, CTDNEP1, UBB,
NDEL1, RAB1B, CHTF8, CHMP2B, PLK1, USO1, TUBGCP5, NUP85, RSF1, STAG3, PRIM2, GINS3, RHNO1, KIF18A, ATM, POLR2E, PMEPA1, PHF20, BANF1, VPS4A, TUBB, TUBA4A, TUBB6, POLR1B, PTTG1,
ANAPC7, CENPP, CENPS-CORT, DSN1, POLD4, VRK2, GINS4, CDK11A, SYCP3, PSMA7, H2BC13, KAT5, MYC, H2BC11, DYNC1LI1, CNEP1R1, CLIP1, NUP50, CENPL, DNA2, PPP2R2A, SET, CHMP6, RRAD, ERCC6L,
LIN54, PSMC1, PRKCA, AURKB, H2AZ2, SLC25A15, CENPU, TUBAL3, VRK1, NDE1, CHMP7, RAD51, PSMD5, YWHAQ, E2F4, HMMR, TMPO, YWHAZ, HSP90AA1, E2F1, POLD3, SLC19A1, TUBGCP2, NUP88, ARPP19,
HAUS6, SEH1L, SMC3, CDK7, POM121, H2AC7, NUMA1, PRKCB, H2AB1, PSMF1, RTEL1, MZT2B, PSMB3, SGO2, RMI1, RRM2, HID1, CSNK1E, CHMP2A, CENPH, AHCTF1, POLR2F, ATRX, CDC45, CDKN2D,
ZNF385A, CENPM, TUBB4A, PSMC5, B9D2, TUBA3E, MND1, NUP188, PSMD12, KIF20A, RBBP7, NUP98, RB1, BTRC, PPP2CB, MCM10, PIAS4, CCND3, ANAPC11, LIN52, ANAPC4, HDAC8, CDK5RAP2, SEC13, TUBA1C,
CHTF18, PPP1CC, DAXX, CCP110, NEDD1, PSMB4, KIF23, PCM1, HUS1, AKT2, MIS18BP1, DYNC1I2, ENSA, CUL1, GMNN, CDC14A, CHMP4C, STN1, KMT5A, MNAT1, BABAM2, NUP205, RAN, POLA1, HAUS5,
NDC1, YWHAE, POLR1A, ESCO1, CDCA5, POM121C, SGO1, PMF1-BGLAP, CEP152, PSMB5, PPP2R3B, CDC26, NEK6, CARD16, RCC2, FBXL7, RBL1, CDCA8, POLR2D, LRIG1, NUF2, PSMA2, JAK2, DYNLL1, MZT2A,
SKP1, RBL2, RFC2, LEMD3, SFI1, LPIN2, HAUS3, PCNT, RMI2, TUBG2, UIMC1, RANGAP1, FBXO5, PPP6C, H2BC9, ORC3, ANAPC15, GINS1, NDC80, MSH5, PPP2R1A, H3-4, PSMD10, UBE2D1, LBR,
H2AC14, CSNK2A2, TEX15, PTK6, CENPQ, YWHAH, CENPA, PRDM9, PSME1, ORC5, DYNC1H1, STAG2, PCNA, POLR2K, POLR2H, NUP107, PRIM1, CEP290, ITGB3BP, SPAST, AJUBA, NEK7, RBBP8, PRKAR2B, RNF8,
CEP164, PSMD7, MCM6, H2BC14, AKT1, UBA52, GTSE1, RAD17, PPP2R5D, PPP2R1B, MLH1, LMNA, CNTRL, SKA2, YWHAB, WAPL, PSMD14, PPP2R5B, POLD1, NIPBL, TOP2A, PSMB9, H2AX, FKBPL, GORASP1,
PCBP4, NUP133, MAD1L1, TP53, TUBA4B, NUP160, SUN2, TUBB8, CDC20, RFC3, HAUS1, PLK4, NUP37, ESCO2, RPS27, MLH3, CENPF, AKT3, TPR, NINL, CCNH, CENPI, SPO11, KIF2C, NPM1,
UBE2E1, MCM7, TFDP2, SMC1B, RAD9A, PSMC4, FEN1, CDC27, BLM, ANAPC1, PPP2R5C, PSMD8, CEP250, CEP192, NUP58, H2BC21, CEP76, CLSPN, RANBP2, TUBGCP4, ODF2, REXO2, MAU2, H2BC4, PSMB7,
PSMA5, CEP63, UBE2V2, RAB2A, CDKN1A, H4C15, H2AC6, FKBP6, TINF2, TK1, CEP72, RAB8A, HAUS2, BRIP1, H2BC3, DYNLL2, NCAPD2, NUP54, TUBA1A, FBXW11, SRC, CSNK1D, PSMB1, NEK9, H2BC1,
POLA2, RUVBL2, CHEK2, BLZF1

Set: Cell Cycle R-HSA-1640170
